Organism: Rattus norvegicus
Source: Gene Ontology annotations
Aspect: biological process
Evidence codes: ISO sequence orthology

Genes annotated directly (1):
- Adrb2 (adrenoceptor beta 2): acts upstream of or within, ISO

Further genes annotated to more specific terms (8):
- Adra1a (adrenoceptor alpha 1A)
- Adra1b (adrenoceptor alpha 1B)
- Adra1d (adrenoceptor alpha 1D)
- Adrb1 (adrenoceptor beta 1)
- Adrb3 (adrenoceptor beta 3)
- Drd5 (dopamine receptor D5)
- Rrad (RRAD, Ras related glycolysis inhibitor and calcium channel regulator)
- Tpm1 (tropomyosin 1)

GO term: regulation of systemic arterial blood pressure by norepinephrine-epinephrine
The process in which the secretion of norepinephrine or epinephrine into the bloodstream modulates the force with which blood passes through the circulatory system.
Identifier: GO:0001993
Synonyms: norepinephrine-epinephrine blood pressure regulation
Parent terms: is a regulation of systemic arterial blood pressure mediated by a chemical signal
Child terms with annotated genes: norepinephrine-epinephrine-mediated vasodilation involved in regulation of systemic arterial blood pressure (3); positive regulation of blood pressure by epinephrine-norepinephrine (8)
